Organism: Homo sapiens
Source: Harmonizome dataset HMDB Metabolites of Enzymes
Set type: metabolite
Association: protein-metabolite associations by manual literature curation
Measurement: association by literature curation

Genes (34):
APOA1, APOC3, CD36, CPT2, LPL, PNPLA4, LIPG, PNLIP, PNLIPRP2, APOE, APOA4, MTTP, PNPLA3, SLC27A1, MGLL, DGAT1, LIPF, MOGAT3, MOGAT2, PNLIPRP1, CEL, MOGAT1, APOB, DGAT2, CPT1A,
CPT1B, CES1, LIPE, CETP, APOA5, P4HB, LIPA, LIPC, PLB1

Gene set: TG(20:2n6/18:1(9Z)/22:5(4Z,7Z,10Z,13Z,16Z))
Link: http://www.hmdb.ca/metabolites/HMDB53399
